Organism: Arabidopsis thaliana
Source: Gene Ontology annotations
Aspect: biological process
Evidence codes: IGI genetic interaction; IMP mutant phenotype

Genes annotated directly (2):
- RIC3 (ROP-interactive CRIB motif-containing protein 3): acts upstream of or within, IMP PMID:15824136
- ROP1 (RHO-related protein from plants 1): acts upstream of or within, IGI with RIC4 PMID:15824136

Further genes annotated to more specific terms (11):
- AFH1 (formin homology 1)
- AT2G43800 (Actin-binding FH2 (formin homology 2) family protein)
- CPA
- CPB
- FH19 (Actin-binding FH2 (formin homology 2) family protein)
- VAB1 (ATPase, V1 complex, subunit B protein)
- VAB2 (ATPase, V1 complex, subunit B protein)
- VAB3 (ATPase, V1 complex, subunit B protein)
- VLN1 (villin-like 1)
- VLN4 (villin 4)
- VLN5

GO term: regulation of actin filament depolymerization
Any process that modulates the frequency, rate or extent of the disassembly of actin filaments by the removal of actin monomers from a filament.
Identifier: GO:0030834
Synonyms: regulation of actin depolymerization
Parent terms: is a regulation of actin polymerization or depolymerization; is a regulation of protein depolymerization
Regulates: regulates actin filament depolymerization
Child terms with annotated genes: negative regulation of actin filament depolymerization (11)
